Aortitis
Homo sapiens, DisGeNET, all sources

UMLS: C0003509
Class: Disease or Syndrome

Score below 0.1, mostly text-mined (15):
- CSF3 (colony stimulating factor 3)
- CRP (C-reactive protein)
- ABO (ABO, alpha 1-3-N-acetylgalactosaminyltransferase and alpha 1-3-galactosyltransferase)
- ACR (acrosin)
- HLA-B (major histocompatibility complex, class I, B)
- IL1A (interleukin 1 alpha)
- IL1B (interleukin 1 beta)
- IL17A (interleukin 17A)
- MPO (myeloperoxidase)
- PCYT1A (phosphate cytidylyltransferase 1A, choline)
- TNF (tumor necrosis factor)
- SMUG1 (single-strand-selective monofunctional uracil-DNA glycosylase 1)
- MYDGF (myeloid derived growth factor)
- IL25 (interleukin 25)
- CERNA3 (competing endogenous lncRNA 3 for miR-645)
